# pancreatitis

Organism: Rattus norvegicus
Source: Alliance of Genome Resources disease annotations
Evidence codes: IAGP association of genotype and phenotype; IDA direct assay; IEA electronic annotation; IEP expression pattern; IMP mutant phenotype

A pancreas disease that is characterized by inflammation of the pancreas.

Associated genes (60):
- Spink1l (serine peptidase inhibitor, Kazal type 1-like): implicated via orthology, IEA based on SPINK1 (Hsa)
- Prss2l1 (protease, serine, 2 like 1): implicated via orthology, IEA based on PRSS1 (Hsa)
- Tlr4 (toll-like receptor 4): marker, IEP PMID:19260515
- Vcam1 (vascular cell adhesion molecule 1): marker via orthology, IEA based on VCAM1 (Hsa)
- Xdh (xanthine dehydrogenase): marker, IEP PMID:14728722
- Il1b (interleukin 1 beta): implicated, IDA PMID:23070084
- Pdgfb (platelet derived growth factor subunit B): marker via orthology, IEA based on PDGFB (Hsa)
- Serpina1 (serpin family A member 1): marker, IEP PMID:12770935
- Elane (elastase, neutrophil expressed): implicated, IMP PMID:18486906
- Dusp6 (dual specificity phosphatase 6): marker, IEP PMID:11027531
- Il15 (interleukin 15): implicated, IDA PMID:20332642
- Tacr1 (tachykinin receptor 1): implicated, IMP PMID:18580444
- Tlr2 (toll-like receptor 2): marker, IEP PMID:19260515
- Fdx1 (ferredoxin 1): marker, IEP PMID:12709512
- Fgf21 (fibroblast growth factor 21): implicated via orthology, IEA based on FGF21 (Hsa)
- Dusp10 (dual specificity phosphatase 10): marker, IEP PMID:11027531
- Pdgfa (platelet derived growth factor subunit A): marker, IEP PMID:16601314
- Casp3 (caspase 3): marker, IEP PMID:16574987
- Ctrb1 (chymotrypsinogen B1): marker, IEP PMID:1716058
- Tbxa2r (thromboxane A2 receptor): implicated, IMP PMID:11341608
- Fga (fibrinogen alpha chain): marker, IEP PMID:19954227
- Smo (smoothened, frizzled class receptor): marker, IEP PMID:20062892
- Egr1 (early growth response 1): marker, IEP PMID:16124058
- Try5 (trypsin 5): implicated via orthology, IEA based on PRSS1 (Hsa)
- Try10 (trypsin 10): implicated via orthology, IEA based on PRSS1 (Hsa)
- Fgg (fibrinogen gamma chain): marker, IEP PMID:19954227
- Ikbkg (inhibitor of nuclear factor kappa B kinase regulatory subunit gamma): implicated, IDA PMID:19195057
- Pparg (peroxisome proliferator-activated receptor gamma): implicated, IMP PMID:18583255
- Klk1 (kallikrein 1): marker, IEP PMID:12770935
- Dusp1 (dual specificity phosphatase 1): marker, IEP PMID:11027531
- Serping1 (serpin family G member 1): implicated via orthology, IEA based on SERPING1 (Hsa)
- Spink1 (serine peptidase inhibitor, Kazal type 1): implicated via orthology, IEA based on SPINK1 (Hsa)
- Camp (cathelicidin antimicrobial peptide): marker, IEP PMID:26370175
- Cnr2 (cannabinoid receptor 2): marker, IEP PMID:19070664
- Fgb (fibrinogen beta chain): marker, IEP PMID:19954227
- Hsp90ab1 (heat shock protein 90 alpha family class B member 1): marker, IEP PMID:19346995
- Cel (carboxyl ester lipase): implicated via orthology, IEA based on Cel (Mmu)
- Bnip3l (BCL2 interacting protein 3 like): marker, IEP PMID:14530762
- Il18 (interleukin 18): marker, IEP PMID:19238530; IEP PMID:23983797
- Ctsl (cathepsin L): marker, IEP PMID:19805911
- Prss3 (serine protease 3): implicated via orthology, IEA based on PRSS1 (Hsa)
- Ccl2 (C-C motif chemokine ligand 2): implicated, IMP PMID:18297440 | implicated via orthology, IEA based on CCL2 (Hsa) | marker, IEP PMID:19111613
- Reg3b (regenerating family member 3 beta): marker, IEP PMID:7809015
- Tlr3 (toll-like receptor 3): marker, IEP PMID:21342497
- Nod2 (nucleotide-binding oligomerization domain containing 2): marker, IEP PMID:20442679
- Htr2a (5-hydroxytryptamine receptor 2A): implicated, IDA PMID:16183055
- Met (MET proto-oncogene, receptor tyrosine kinase): marker, IEP PMID:11737224
- Cpa1 (carboxypeptidase A1): implicated via orthology, IEA based on Cpa1 (Mmu)
- Icam1 (intercellular adhesion molecule 1): marker via orthology, IEA based on ICAM1 (Hsa) | marker, IEP PMID:23125085
- Ccl12 (C-C motif chemokine ligand 12): implicated via orthology, IEA based on CCL2 (Hsa)
- Prss2 (protease, serine, 2): implicated via orthology, IEA based on PRSS1 (Hsa)
- Casp12 (caspase 12): marker, IEP PMID:16574987
- Ccl5 (C-C motif chemokine ligand 5): marker, IEP PMID:16843865 | implicated via orthology, IEA based on CCL5 (Hsa)
- Bdkrb2 (bradykinin receptor B2): implicated, IMP PMID:7791078
- Egf (epidermal growth factor): marker via orthology, IEA based on EGF (Hsa)
- Prss1 (serine protease 1): marker, IEP PMID:9688663 | implicated via orthology, IEA based on PRSS1 (Hsa)
- Sell (selectin L): marker, IEP PMID:16214426
- LOC102554637 (anionic trypsin-2-like): implicated via orthology, IEA based on PRSS1 (Hsa)
- Il13 (interleukin 13): marker, IEP PMID:20100461 | marker via orthology, IEA based on IL13 (Hsa)
- Lepr (leptin receptor): implicated, IAGP PMID:21836382

Further genes annotated to more specific terms (87):
Ptafr, Tgfb1, Adcyap1, Atp2a2, Mir155, Il6, Jag1, Ager, F3, Tnf, Btg2, Calca, Becn1, Bmi1, Proc, Gli1, RT1-Bb, Nos1, Vwf, Hspa5, Ctrc, Serpinf1, Kmo, Ngfr, Cx3cl1,
Gss, Trem1, Mmp2, F7, Col1a1, Cftr, Apoa4, Procr, Il4, Irf9, Cxcl2, Il10, Cygb, RT1-B, Tbxas1, Nos2, Dll1, Pdx1, Ca1, Tnfrsf1b, Rnf2, Jak1, Nfkbia, Selp, Cd46,
Ptch1, Lep, Reg1a, Serpine1, Ifng, Kit, Ugt1a7c, Mtnr1b, Arg1, Mdm2, Cd163, Ugt1a8, Cck, Hmgb1, Ca2, Serpinf2, Tnfrsf1a, Bad, Birc5, Rela, Ctsb, Il1rn, Tlr9, Prss3b, Cxcl1,
Ngf, Reg3a, Bcl2l1, Il17a, Kras, Cdkn1a, Cd59b, Mif, Cbs, Serpinc1, Nqo1, Ednra

Identifier: DOID:4989
Synonyms: pancreatitides
Parent terms: is a pancreas disease; is a Inflammation
Child terms with annotated genes: chronic pancreatitis (37); acute pancreatitis (72); alcoholic pancreatitis (6)
